# TUBG2

Organism: Homo sapiens
Source: Enrichr library BioPlex 2017
Set type: proteins that physically interact with the named protein or belong to its complex
Resource: http://bioplex.hms.harvard.edu/

Genes (18):
- CCT2 (chaperonin containing TCP1 subunit 2)
- CCT3 (chaperonin containing TCP1 subunit 3)
- CCT4 (chaperonin containing TCP1 subunit 4)
- CCT6A (chaperonin containing TCP1 subunit 6A)
- CCT6B (chaperonin containing TCP1 subunit 6B)
- CCT7 (chaperonin containing TCP1 subunit 7)
- MZT2A (mitotic spindle organizing protein 2A)
- MZT2B (mitotic spindle organizing protein 2B)
- NME7 (NME/NM23 family member 7)
- PDCL (phosducin like)
- TCP1 (t-complex 1)
- TUBG1 (tubulin gamma 1)
- TUBGCP2 (tubulin gamma complex component 2)
- TUBGCP3 (tubulin gamma complex component 3)
- TUBGCP4 (tubulin gamma complex component 4)
- TUBGCP5 (tubulin gamma complex component 5)
- TUBGCP6 (tubulin gamma complex component 6)
- TXNDC9 (thioredoxin domain containing 9)
